enzyme regulator activity
Dictyostelium discoideum, Gene Ontology annotations

A molecular function regulator that modulates a catalytic activity.

Identifier: GO:0030234
Synonyms: catalytic regulator activity; enzyme modulator
Parent terms: is a molecular function regulator activity
Child terms with annotated genes: enzyme inhibitor activity (33); enzyme activator activity (206); cyclase regulator activity (12); kinase regulator activity (83); phosphatase regulator activity (23); methionine adenosyltransferase regulator activity (1); ubiquitin-protein transferase regulator activity (4); nucleoside-triphosphatase regulator activity (270); peptidase regulator activity (15); methyltransferase regulator activity (1)
Aspect: molecular function
Further genes annotated only to more specific terms: 412
Evidence codes: IBA biological aspect of ancestor; IDA direct assay; IEA electronic annotation

Genes annotated directly (4):
- DDB_G0281043 (hypothetical protein): contributes to, IBA
- dpm2-1 (dolichyl-phosphate mannosyltransferase 2 regulatory subunit): enables, IEA; IBA
- dpm2-2 (dolichyl-phosphate mannosyltransferase 2 regulatory subunit): enables, IEA; IBA
- rapgapB (RapGAP/RanGAP domain-containing protein): enables, IDA (has output rapA; part of altruistic, chimeric sorocarp development) PMID:39502291

Genes annotated directly: enables, IBA (8):
arpE calA calB DDB_G0275399 DDB_G0285265 DDB_G0289563 DDB_G0291810 mlcD

Genes annotated directly: enables, IEA (4):
- eIF2b2 (translation initiation factor eIF-2B beta subunit)
- psmD1 (26S proteasome non-ATPase regulatory subunit 1)
- psmD2 (26S proteasome non-ATPase regulatory subunit 2)
- psmD3 (26S proteasome non-ATPase regulatory subunit 3)
